Organism: Homo sapiens
Source: TransmiR v3, ChIP-seq

Level 1: binding at a predicted promoter (44):
- hsa-mir-10396a
- hsa-mir-10396b
- hsa-mir-10401
- hsa-mir-1184-1
- hsa-mir-12136
- hsa-mir-1288
- hsa-mir-1302-3
- hsa-mir-1470
- hsa-mir-190a
- hsa-mir-191
- hsa-mir-23b
- hsa-mir-24-1
- hsa-mir-27b
- hsa-mir-3064
- hsa-mir-339
- hsa-mir-3648-1
- hsa-mir-3648-2
- hsa-mir-425
- hsa-mir-4464
- hsa-mir-4660
- hsa-mir-4665
- hsa-mir-4666a
- hsa-mir-4678
- hsa-mir-4738
- hsa-mir-4784
- hsa-mir-4999
- hsa-mir-5047
- hsa-mir-5087
- hsa-mir-564
- hsa-mir-580
- hsa-mir-582
- hsa-mir-6081
- hsa-mir-6529
- hsa-mir-659
- hsa-mir-663a
- hsa-mir-671
- hsa-mir-6724-1
- hsa-mir-6724-2
- hsa-mir-6724-3
- hsa-mir-6724-4
- hsa-mir-6806
- hsa-mir-6829
- hsa-mir-7705
- hsa-mir-8078

Level 2: binding at a promoter supported by high-throughput data (69):
hsa-mir-1180, hsa-mir-1236, hsa-mir-1254-1, hsa-mir-1278, hsa-mir-1322, hsa-mir-1537, hsa-mir-1539, hsa-mir-15b, hsa-mir-16-2, hsa-mir-2277, hsa-mir-2278, hsa-mir-3140, hsa-mir-3146, hsa-mir-3153, hsa-mir-3157, hsa-mir-3162, hsa-mir-3173, hsa-mir-3192, hsa-mir-3199-2, hsa-mir-3607, hsa-mir-3651, hsa-mir-3662, hsa-mir-3677, hsa-mir-3941, hsa-mir-3942,
hsa-mir-4434, hsa-mir-4444-1, hsa-mir-4449, hsa-mir-4453, hsa-mir-4485, hsa-mir-4512, hsa-mir-4655, hsa-mir-4657, hsa-mir-4720, hsa-mir-4721, hsa-mir-4723, hsa-mir-4727, hsa-mir-4730, hsa-mir-4749, hsa-mir-4782, hsa-mir-4786, hsa-mir-5091, hsa-mir-544b, hsa-mir-548h-3, hsa-mir-588, hsa-mir-589, hsa-mir-597, hsa-mir-600, hsa-mir-6070, hsa-mir-623,
hsa-mir-6512, hsa-mir-6514, hsa-mir-658, hsa-mir-664a, hsa-mir-6797, hsa-mir-6812, hsa-mir-6816, hsa-mir-6831, hsa-mir-6832, hsa-mir-6850, hsa-mir-6855, hsa-mir-7109, hsa-mir-7161, hsa-mir-761, hsa-mir-7851, hsa-mir-7974, hsa-mir-877, hsa-mir-940, hsa-mir-943

Transcription factor: FANCD2 (FA complementation group D2)
